Organism: Escherichia coli K-12
Source: Gene Ontology annotations
Aspect: molecular function
Evidence codes: IDA direct assay

Genes annotated directly (2):
- casC (type I-E CRISPR system Cascade subunit CasC): enables, IDA PMID:25123481
- casD (type I-E CRISPR system Cascade subunit CasD): enables, IDA PMID:25123481

Further genes annotated to more specific terms (1):
cas3

GO term: DNA/RNA hybrid binding
Binding to a RNA/DNA hybrid.
Identifier: GO:0071667
Synonyms: RNA/DNA hybrid binding
Parent terms: is a nucleic acid binding
Child terms with annotated genes: DNA/RNA hybrid annealing activity (1)
